Organism: Homo sapiens
Source: Harmonizome dataset GO Biological Process Annotations 2025
Set type: biological process
Association: gene-biological process associations from curated gene annotations
Measurement: association by literature curation

Genes (52):
- ANO1 (anoctamin 1)
- ANO6 (anoctamin 6)
- BEST1 (bestrophin 1)
- BSND (barttin CLCNK type accessory subunit beta)
- CLCN1 (chloride voltage-gated channel 1)
- CLCN2 (chloride voltage-gated channel 2)
- CLCN4 (Cl-/H+ antiporter 4)
- CLCN5 (Cl-/H+ antiporter 5)
- CLCN6 (Cl-/H+ antiporter 6)
- CLCNKA (chloride voltage-gated channel Ka)
- CLCNKB (chloride voltage-gated channel Kb)
- CLIC1 (CLIC family member 1)
- CLIC2 (CLIC family member 2)
- CLIC3 (CLIC family member 3)
- CLIC4 (CLIC family member 4)
- CLIC5 (CLIC family member 5)
- DCD (dermcidin)
- ENPP1 (ectonucleotide pyrophosphatase/phosphodiesterase 1)
- ENPP3 (ectonucleotide pyrophosphatase/phosphodiesterase 3)
- FXYD1 (FXYD domain containing ion transport regulator 1)
- FXYD3 (FXYD domain containing ion transport regulator 3)
- GLRA1 (glycine receptor alpha 1)
- NMUR1 (neuromedin U receptor 1)
- P2RX5 (purinergic receptor P2X 5)
- PACC1 (proton activated chloride channel 1)
- SLC11A1 (solute carrier family 11 member 1)
- SLC17A1 (solute carrier family 17 member 1)
- SLC17A3 (solute carrier family 17 member 3)
- SLC17A6 (solute carrier family 17 member 6)
- SLC17A7 (solute carrier family 17 member 7)
- SLC25A10 (solute carrier family 25 member 10)
- SLC25A14 (solute carrier family 25 member 14)
- SLC25A30 (solute carrier family 25 member 30)
- SLC26A1 (solute carrier family 26 member 1)
- SLC26A4 (solute carrier family 26 member 4)
- SLC26A5 (solute carrier family 26 member 5)
- SLC26A6 (solute carrier family 26 member 6)
- SLC26A7 (solute carrier family 26 member 7)
- SLC26A8 (solute carrier family 26 member 8)
- SLC26A9 (solute carrier family 26 member 9)
- SLC34A1 (solute carrier family 34 member 1)
- SLC34A2 (solute carrier family 34 member 2)
- SLC34A3 (solute carrier family 34 member 3)
- SLC4A1 (solute carrier family 4 member 1 (Diego blood group))
- SLC4A10 (solute carrier family 4 member 10)
- SLC4A11 (solute carrier family 4 member 11)
- SLC5A5 (solute carrier family 5 member 5)
- SLC5A8 (solute carrier family 5 member 8)
- SLC61A1 (solute carrier family 61 member 1)
- TTYH1 (tweety family member 1)
- TTYH3 (tweety family member 3)
- XPR1 (xenotropic and polytropic retrovirus receptor 1)

Gene set: inorganic anion transport
The directed movement of inorganic anions into, out of or within a cell, or between cells, by means of some agent such as a transporter or pore. Inorganic anions are atoms or small molecules with a negative charge which do not contain carbon in covalent linkage. (Gene Ontology, GO_0015698)
Link: http://amigo.geneontology.org/amigo/term/GO:0015698
